G/T mismatch-specific thymine-DNA glycosylase activity
Danio rerio, Gene Ontology annotations

Hydrolyzes mismatched double-stranded DNA and polynucleotides, releasing free thymine and leaving an apyrimidinic (AP) site.

Identifier: GO:0141016
Parent terms: is a pyrimidine-specific mismatch base pair DNA N-glycosylase activity
Aspect: molecular function
Evidence codes: IEA electronic annotation

Genes annotated directly (1):
- tdg.2 (thymine DNA glycosylase, tandem duplicate 2): enables, IEA
